Gene list: fgr
Species: Homo sapiens
Database: Harmonizome dataset GeneRIF Biological Term Annotations
Description: FGR proto-oncogene, Src family tyrosine kinase. This gene is a member of the Src family of protein tyrosine kinases (PTKs). The encoded protein contains N-terminal sites for myristylation and palmitylation, a PTK domain, and SH2 and SH3 domains which are involved in mediating protein-protein interactions with phosphotyrosine-containing and proline-rich motifs, respectively. The protein localizes to plasma membrane ruffles, and functions as a negative regulator of cell migration and adhesion triggered by the beta-2 integrin signal transduction pathway. Infection with Epstein-Barr virus results in the overexpression of this gene. Multiple alternatively spliced variants, encoding the same protein, have been identified. [provided by RefSeq, Jul 2008] (NCBI Entrez Gene Database, 2268)
Set type: biological term
Association: gene-biological term associations from literature-supported statements describing functions of genes
Measurement: association by literature curation

Genes (19):
- TP53 (tumor protein p53)
- MIR424 (microRNA 424)
- IGF2 (insulin like growth factor 2)
- DLX3 (distal-less homeobox 3)
- IGFBP1 (insulin like growth factor binding protein 1)
- H19 (H19 imprinted maternally expressed transcript)
- STOX1 (storkhead box 1)
- STOX2 (storkhead box 2)
- FGR (FGR proto-oncogene, Src family tyrosine kinase)
- PLD2 (phospholipase D2)
- HCK (HCK proto-oncogene, Src family tyrosine kinase)
- IGFBP4 (insulin like growth factor binding protein 4)
- ENG (endoglin)
- TGIF1 (TGFB induced factor homeobox 1)
- HSD11B2 (hydroxysteroid 11-beta dehydrogenase 2)
- LYN (LYN proto-oncogene, Src family tyrosine kinase)
- KIT (KIT proto-oncogene, receptor tyrosine kinase)
- CALR (calreticulin)
- PROK1 (prokineticin 1)
